# abolished protein localization to eMTOC

Organism: Schizosaccharomyces pombe
Source: PomBase single-locus phenotype annotations

A cell phenotype observed in the vegetative growth phase of the life cycle in which the localization of a protein to the equatorial microtubule organizing center (eMTOC) does not occur.

Genes whose perturbation gives this phenotype (1):
- mto1 (gamma tubulin complex linker Mto1): mto1-9A2 (amino_acid_mutation, Not assayed or wild type, microscopy) PMID:19001497

Identifier: FYPO:0005700
Synonyms: abolished protein localisation to eMTOC; abolished protein localization to eMTOC during vegetative growth; abolished protein localization to equatorial microtubule organizing center; protein localization to eMTOC abolished
Parent terms: is a abolished protein localization to microtubule cytoskeleton during vegetative growth; is a abnormal protein localization to microtubule organizing center
